Nucleus sagulum
Mus musculus (genes given as human orthologs), Harmonizome dataset Allen Brain Atlas Adult Mouse Brain Tissue Gene Expression Profiles

Set type: tissue
Association: gene-tissue associations by differential expression of gene across tissues
Measurement: gene expression by in situ hybridization

High expression (744):
RHBDL2 PDCD2L ANKRD16 PCCA FNTB TEX36 RLIG1 DESI2 DPYS GATA6 GRPEL2 PRKAG3 LTO1 ADGRG6 XAF1 UTP11 GIMAP6 STK33 BNC2 UBE2L6 NUP160 C14orf93 PPAT NUP42 COPG1
ABHD15 NINJ2 VSIG10L MED1 KIF4A TNKS PFN4 AP1M2 MMP27 APOC4 WNT5B C1orf185 DNAH8 PARP14 PTH2R PXMP4 TMEM216 ZNF580 CYTH4 GATAD2A COMTD1 PLCH1 LY6G6D ABO IL18R1
MCUR1 CLEC11A SLC16A3 BFSP1 CCDC82 PHAF1 ITIH4 GNG5 VSIG8 RIPOR3 MMP10 SLC6A20 PIGN PARP12 SPATA46 SPINT1 CMTM2 OR51F2 JMY PTGER4 PAX5 KRT79 ABCC1 ANKIB1 RNASEH2B
RPS27L C15orf40 MRPL44 MBD5 AQP2 MYO1F HP RHOBTB1 RASA4 CATSPERD OSER1 C11orf86 NR2E3 ZNF711 ADAMTS7 KPNA4 THBS2 POFUT4 DOCK5 HK3 ST3GAL6 GPR15 COMMD1 IL2RA TXK
TNFRSF18 TMEM267 LCP2 KCNK15 DECR1 DCAF6 INKA1 UNC45B PSMD6 NHEJ1 WNT3A RHOH DRAXIN SUPT5H TIRAP BARX1 SOCS4 ERMARD TTC21B RBM48 SERPINB13 NT5C2 VSTM4 FAM167B LRIF1
MAD2L1BP IGHMBP2 ART1 KLHDC7A LYG1 IRX4 CNOT6 PARP10 LTBP4 UGDH NEUROD4 IL24 RPP25 SERPINB7 TUBA1B BMP2 BTBD6 C5orf46 OLFML3 SYCP1 ZFP36 ST14 TUBGCP4 OR13D1 MGAT4C
IL38 SMG6 AWAT2 THOC1 APBA1 UNKL PCGF3 MGAT3 SNX4 ZFHX4 SH3BP2 UBE4A ZDHHC16 TAF3 COMMD9 UBXN2A TRAM1 MYL9 OPN1SW OR5I1 VGLL1 KIF15 ZNF778 MRO NR6A1
NID1 FBXW9 CLEC4M SLC30A1 AAMDC HOXC9 LSM2 MICB C19orf38 IHH UBAP1 TRNAU1AP ATR TIFA INO80C C10orf88 LOC100129520 TCERG1 ANGPTL3 CRISPLD2 EFCAB9 MFNG CXCR5 FBXL9P RINT1
RUMY1 CST5 C1orf56 RNASE12 FOXD1 GFI1 POU3F2 TREM1 CLPSL2 NID2 DYNLT5 KIZ KCNMB2 SLC6A12 COL11A2 MCM5 S100A1 HUS1 GJA5 FCMR FER1L5 PPA2 MAGEA10 ABCC6 COL4A6
CHRNA9 CFAP119 ZMYM1 TRIP11 XIAP IRX3 MRC2 GJB6 ARSI DHX57 TMEM82 PLD4 NUPR2 DESI1 CST8 YWHAZ PDE3B STAT5A MRGPRX1 NT5E FOXR2 CSF2RA CARD11 EDN1 CTR9
COL1A1 UPP1 ZNF665 MOS TSEN2 AP1G2 SGK2 NSMCE2 GLOD4 ERH LILRA5 BMP5 CRYBB1 MGP SLC66A1 PCED1B EMILIN1 SLC26A11 CCT7 RTN4IP1 MUM1 SUSD5 PGK2 GCNT2 C4orf36
RTL4 C2CD3 SYNGR4 SPIC CHTF18 WRN NUDT2 COXFA4L3 WDR11 ZNF551 SLAIN2 EIF3L SLC43A1 GATA3 UPK2 RGS9BP SLC26A4 EGFL8 VTN SEMA3D FAM180A SCLY GPC5 LIPK GLYAT
BEST1 OAS3 GSTCD UGT1A1 LDLRAD3 TRMT44 RPE65 CFAP74 VWF WDR54 PNP ITGB7 LANCL3 FGF5 SH3TC2 C7 LRRC56 CTSE HPSE BCAS1 YWHAB CENATAC HGF NEK4 SLC35D3
TRIQK RPP40 RC3H1 ZNF282 SLC12A7 MYF6 GALR3 CSAD TSPO2 ZBTB12 RBM39 HPGD PTHLH CHST9 UCN3 IL33R EEPD1 EIF2B1 UBL4B RALGDS RNF40 TMEM101 NFYC LRP1 EVI2A
C6orf141 UVSSA MBD4 IFITM5 TLL1 RAB39A RASIP1 WAC KLRD1 ANPEP SEMA3F SLC47A1 PALM2AKAP2 KRT7 TERF2IP AIFM1 AQP5 KLHL7 NPNT FBXW5 CENPU POLR2D LRRC19 CBY1 TEX56P
BST1 JHY TMEM150B TPPP2 SEPTIN14 ZPLD1 NUDT17 TRMT1L AZI2 E2F2 ACER2 C12orf56 NRN1L TNNI2 HEPH UPK1A SLC25A53 HERC2 DPY19L4 NXT2 ANKMY1 TKFC GAL3ST4 CERS2 SPIDR
PLAG1 AIRIM RENBP TMC5 KCNQ1 CFL2 RAB11B RNASE11 CD14 PCDHA6 NCBP3 OR1M1 CDCP1 APOH ROM1 FMR1 GBP6 GRAMD2A ACTN2 POP7 ZNRF4 ANTXR2 EFEMP1 CLIC4 PLAT
ANKRD26 XRCC4 NEU4 SLC12A5 ACSF3 NIPAL2 USP18 SPG7 ICAM2 OTUD6A APLN ZMAT1 AHNAK SPECC1 ANKRD44 NIPA2 RPS14 PTF1A NUP210L SBK3 ARMC3 TUBB2A VEGFA GLB1L2 TCF7L1
SYF2 ATP13A5 SHBG TMEM240 CNBD2 VPREB3 NOX4 ENTPD7 BLM CDCA5 CLVS2 IGDCC4 MRNIP GSC CHST11 CD53 PHLDB1 H2BC18 RAD54L2 GDPD1 PNMA3 CD300A PDCD1LG2 MASTL RPAIN
SPINDOC CCR8 CRISPLD1 WDR12 PAQR5 HTR2C MEGF6 GATA4 SLC16A11 CYSRT1 B4GALT2 NOTCH3 HAL ZDHHC12 BCL2L15 EDN3 TTPA STBD1 LRMDA RMI1 COP1 PTPRU TEAD1 DENND1C TMEM45A
BLTP1 PHEX SMPDL3B DRC5 BAZ2A C1orf52 GFPT2 SERPINA1 ADGRE5 STYXL2 CALCRL GCGR FREY1 CHAT KCNK5 ARL9 CCDC51 CFAP184 TBXA2R RPS20 TSGA10IP CSRP3 ZNF454 TAAR9 PRX
GFOD2 PIDD1 CCSER2 FLI1 RPL37 PRR16 TRAPPC6A SF3B4 UNC13C CDH4 NRL FITM1 LIPM C6orf118 SLC3A1 ZNF317 GLMN GIGYF2 HIGD1C UBD ERCC4 ANGPT1 GPX5 DDR2 IFI16
KLF15 CYP3A7 OPALIN TBX19 SMCR8 SAMD4A ITGB3BP RNF4 KIAA1614 PPIF NEB RNASE9 LRRC71 KIAA0825 UGT2B17 FAT4 MUC20 DNAJC5B ANKK1 CFI ZNF692 AMN ZNF174 SULT6B1 CCR7
TMED5 PROS1 OR2AG1 KIF27 SRGAP1 LRCOL1 FAM89A RWDD4 PHF12 PRF1 C6orf120 MCM9 SDHAF2 SACK1C AEBP1 ERCC5 DNAJC18 CCP110 ZC4H2 WNK4 GPAA1 MRRF WDSUB1 MMS22L AOAH
NXNL2 NUDT16L1 CCDC166 LRRC1 CTSF ANKRD2 MLLT1 FUT7 NAPSA TSPYL4 DET1 MAGEE2 EPB41L4A PQBP1 SLC16A9 ALDH1A2 LEMD2 P3H1 CA9 CUL2 THAP4 LRTM1 FAAP24 CNTNAP2 CATSPERG
SACK1A CDH24 MEX3C FGF12 UNC45A CKMT2 COL13A1 ADGRA3 GSAP NEMP2 GEMIN6 CHRNA7 WIPF1 BANF2 F8 MAGEB5 ZNF420 FRRS1 CDK1 ITIH2 ZNF334 PIP4P2 OR4D5 MTR ZMIZ1
JMJD6 VSIG2 SLC19A1 ABCA9 NFE2L3 EFNA2 TRMT10C SLC38A11 KRT76 WIPI1 C2orf76 DCTD CCDC159 SMARCAD1 DCLRE1C CAPRIN2 SNX14 WNT5A TGFBRAP1 ANGPTL2 PDGFRA TSPAN2 ATM ZFHX3 TRAM1L1
TSPYL5 EMID1 P2RY12 PTGDS IL12RB2 ARSK SLC37A1 CNKSR1 ACKR5 S1PR2 NADK2 PLA2R1 EZH2 BLZF1 NCBP1 GPANK1 LY6G5C ACTRT3 ACBD6 TREML1 SLC25A26 ARHGAP27 NANOS3 TGFB1 FAM221A
CIMIP6 A4GNT ARID4A PDSS2 TCIM INTS4 SLC13A1 RSL24D1 SERPINB12 TEP1 ITM2A IRX2 WASHC3 CYTH2 SH2D1A MAP3K6 RAD23A TMEM64 UBE2I ATXN7 S100A3 SOX10 VIPAS39 DDX25 MICALL2
ZNF397 PPP1R14A RPL24 NKIRAS2 TESPA1 TBX4 SMYD4 TBC1D12 ZFP41 RSBN1L YOD1 KIF22 ANXA2 GLI2 LBR ACSBG1 APEX1 PPP1R35 ZNF627

Low expression (710):
BRIP1, MIER2, TGS1, BICC1, TMEM121, CENPN, TBX6, CFTR, TM7SF2, RIPK3, SOCS3, LRRD1, CYP2U1, TRPM1, SMIM23, ADAMTS6, DNAH9, UTP25, PPP1R2, THNSL2, FANCI, SYK, APEX2, CCNL1, CABLES1,
PHOX2A, CMPK1, ZNF408, OR1S1, PTGS2, FAM170A, ATOH8, EIF2S1, CXCR1, SLC35D2, NR2C2AP, KCNMB4, FAM117A, LENEP, MYCBP, SHPK, ASIC5, MCM4, FSD2, VMA22, FILIP1, COL2A1, PLSCR4, BRME1, PDE8A,
MRPS23, OSM, LRRC57, ADAMTS18, PGGT1B, SPMAP2, LYPD3, PXYLP1, KRT82, NDUFA7, MRPS25, BSX, MRPL50, SPACA9, ZC2HC1B, PRAP1, CCL3L3, HMBS, FAM229B, FABP3, SLC35D1, PID1, CFAP300, TMEM247, DYDC1,
NAGLU, RLIM, LILRB3, RPL30, AARSD1, ONECUT2, ADGRF2P, C22orf23, LEMD3, LIMD1, MGAM, RNF186, SMG8, NRM, LOC100130301, BLVRB, BYSL, SLC22A3, MOSPD2, FAM53A, APOBR, ENTPD5, NUF2, RNF121, EFHC1,
TMEM209, LRP2, DEPDC7, GALC, NOTUM, CHMP2B, PRDX6, B3GALT1, SRL, DNAJB7, VHL, IL36A, CCDC134, SLC10A1, MRGPRX3, GUCY1B1, APOM, PLXNA2, DSP, SH3PXD2A, TMEM266, PCSK5, FOXJ3, TRPM5, DNAJA4,
XRRA1, MARCO, SPATA31G1, TRIP13, ADGRF5, MIER3, AIF1, DLGAP5, CDC14A, DDX3Y, PPIL6, FAM76A, KRT17, RTL5, PLAAT5, LIPN, TMEM220, SYNPO, TYSND1, KIF11, KLHL15, SLC24A4, BCL3, DUSP14, SEBOX,
ARL6, WDPCP, VIPR1, IFT140, HOXC13, METTL18, PIGF, TAF9B, MORN1, MFRP, ESYT2, C1GALT1, APLF, TAS2R7, C16orf95, TMEM204, WFDC5, CTBS, POC1A, ATF1, NCOR1, CCL13, HOXB1, SMIM5, HOXB3,
THADA, PRKAB1, TCTN2, DNAJC14, BACE2, CCDC185, DNHD1, PCDHGB6, ARHGAP20, RIOX2, FANCG, PLA2G4F, ABHD17C, FRRS1L, FREM1, RBFOX1, ABHD2, FAM81B, WNT16, TBC1D10C, GCNT1, RAVER1, ART5, ENTREP1, PITX3,
GALNT16, CFAP251, PCDHB1, ATF6, NMUR1, STAT4, TAF12, PPFIA1, CPA5, MSL3, UCP2, CYB561D2, MYRIP, GABPA, PARP4, SFT2D2, IRF8, ASF1B, AK4, TADA2B, BATF2, EXOC7, ABHD12B, CEP95, CEPT1,
DHDH, HOMER2, MED10, SLFNL1, DMBT1, LSM10, MED13L, TMC4, XCL1, ADGRF1, INHBE, TIGD3, PCDHB5, RXFP1, OR4N5, CEP295, TECTA, NAB2, CAPN3, PTPN13, TTC29, AMER3, TMEM117, KRT84, ZNF446,
GPR61, MXD3, SNX31, CCDC122, PRPF18, AKAP13, NMT2, DTWD1, GIMAP4, PEBP4, PGBDF, L3HYPDH, CFAP43, ATG7, GTF2H1, CFAP100, PGLYRP3, KRTCAP2, SLC25A19, OR56A4, PREX1, CTDP1, SLC31A1, FGF16, XRN1,
SYT5, PSORS1C2, PTBP2, STRC, BRI3, HSF2, LRRC46, P2RX2, ANKRD61, CPNE2, PIERCE1, YBX1, CCDC178, SH2D6, CDC20, LY6G6C, CAPSL, QRFP, CSNK1G3, PSMB2, RBM15, ZC3H12B, TTLL9, LGR5, USP39,
ZBTB24, RRM2, F13A1, PPP1R15B, RDH5, INS, CCDC117, LRRC8D, CASC3, KDM5D, RABGAP1L, ZNF593, TONSL, DDAH2, GPR82, IGLON5, TEX261, ALKBH1, GPRIN2, TLX2, MFSD12, RAB4B, PSMD8, EYA4, ELF3,
PLAC8, RSPH3, RFC1, FXYD1, CXorf66, ASB14, ALPK2, RIN3, CNNM1, ARL15, C16orf86, MOV10L1, QRICH1, POU4F1, LRRC34, ARPC3, MRTFA, RETREG1, GSTM1, RPAP3, JAK2, HAUS4, CLPS, SELP, ARL13A,
CATSPER3, EDEM1, OR9Q1, SLC35F4, PAK1IP1, LRRC73, MTO1, CEP55, ALKBH4, OBSCN, OTULINL, KLKB1, RRP12, TMEM54, GALNT4, NAGK, ALDH1A3, CXCL2, CRHR2, NUDT7, GNAI3, CCDC97, ALDH1B1, PARPBP, PER1,
CASS4, ASB15, ANKRD33B, TSSK4, DUSP9, CLEC16A, ACVR1, NFAM1, ABHD14A, APOB, ADORA1, RPL35, E2F7, SKI, SRBD1, AASS, SREBF1, PRLHR, KCTD20, PHF21B, RNF224, PAICS, CCDC57, PHF8, PPIL1,
DNAJC3, TRAPPC3L, PPP1R13B, ABCB11, ADORA3, KIF18A, CFAP52, NAPRT, WDR46, ITFG2, PROK2, SERP2, YTHDC1, QTRT1, ZDHHC21, DNAL1, BBS5, DCAF10, VN1R4, TSPAN32, UFL1, HPF1, KRT14, AANAT, AKR1B10,
HMGXB3, ZDHHC22, TMEM62, LRCH2, AIF1L, FPGS, DPH7, CLK2, NPC1L1, CNTNAP4, LZTS1, PCLAF, PKP1, DYNLT2B, BPIFA2, OR4K1, CRYBG2, CEP20, TUBGCP6, BIRC5, CYP17A1, COPZ1, PCDH9, ELMOD2, DGKG,
CHRNA2, TOGARAM2, IL6, CFAP58, SEC16A, PSMD13, NANOS2, CIMAP1D, ACVR1C, CXCL16, ADAMTS17, DNAJB9, LMF1, C20orf96, RBBP9, JMJD8, ZNF729, NUDT13, FYB2, DCUN1D4, CCR6, PATL2, PPIH, PAK6, LMOD3,
STX3, ZFAND5, NEU1, ZW10, KCNQ5, PTPN14, LIN7C, SARAF, SRD5A3, TOP3A, TSTD2, ACTL6A, SPRY2, ANAPC13, MORN5, CPNE8, CHEK1, ETFDH, MYG1, FANK1, TGM5, NIN, ZNF560, STPG3, NAPA,
NDP, C2CD5, LY6G5B, MZT2A, NRAP, TRAK2, WNT3, RMND5B, RNASEH1, AUNIP, SHMT1, SPATA25, GGCX, GPHA2, IFNK, TM9SF1, PKHD1, ESF1, TAS2R41, POLR2A, NEURL1B, TMEM255B, CSPP1, ZNF277, CYP8B1,
NUDT22, TIGD4, ACOT1, USP49, FOSB, TMEM38B, MEPE, CYP24A1, COQ8B, TMC3, DCTN4, GPBP1L1, ZBTB40, TAAR5, ANXA11, CCDC8, CEP152, DDX47, SLC5A9, B4GALT4, GALR2, PDCD6, KRT31, PRSS50, TMEM52,
SEMA3G, BTNL9, LIN7A, POU5F1, CYP21A2, RSAD2, RNF38, HS2ST1, FAM117B, SNRPB2, ID2, MIXL1, ADAMTS1, USP44, MYADM, GDF5, TMEM114, MSH6, DUSP4, GML, FCN1, ARK2C, SFTPA1, HEY1, ZNF865,
CD226, INTS12, H2AZ2, ALDH1L2, MOSPD1, RASA2, CCDC71L, ELF4, EBPL, TEAD4, ODAPH, MATN2, SLC35C1, ZMYM2, GPR19, MIA, C1orf74, DNAI2, PEX11B, DAND5, ASB2, EHMT1, HSPA12B, RAPSN, GALNT2,
GNS, PRSS38, WDCP, XKR5, TPGS2, FOSL1, INSIG2, CCDC38, DRC10, TNFRSF11B, RPS10, BHMT2, NDC1, TMED3, ZNF579, NUCB2, RD3, COMMD2, ZFC3H1, SULT1C2, AQP1, WBP1, LTC4S, USP16, SAXO1,
IL6R, TMPRSS3, SPCS2, ZNF790, GOLM2, AAAS, IPO13, RALGPS2, POLR1D, RAB11FIP3, TCP11X2, TMIGD1, CFAP299, ALG6, BTF3L4, BRAP, POU5F2, ANKRD52, MATCAP1, RIPK1, GSX1, TRUB1, FOXN4, SEC11A, MSH5,
ZFP64, DNAJC17, CIMIP2B, CEBPA, MACROD2, WDR74, NFIA, KLHL29, ATP1B4, GTSE1, KXD1, XKR9, ABCG2, MCTS1, SH2D7, TBC1D23, TTC27, RSPH14, ZNF628, SNAPC2, EVI2B, RHOF, PSME3IP1, ZNF267, NFKBID,
ILKAP, RHOC, UMOD, SPECC1L, AGMO, CNIH2, NHLH1, GC, ZMYND15, RAC2, SHANK3, NMB, TRIM24, NFE2L2, GADL1, SLC75A1, CS, ZNF511, HSD17B10, ELL2, OTOF, GAS2L1, TCF23, SALL3, TUT4,
COQ8A, MYBL2, TNN, SAT2, FCGR1A, SLC25A32, AMBRA1, SMCO1, NR2C2, TOR2A
